# MEIS1 (Meis homeobox 1)

Organism: Homo sapiens
Source: ChEA3 tissue library, colon
Content: genes co-expressed with the factor in samples of this tissue

Co-expressed genes (300):
MAMDC2, RNF150, SORBS1, KCNMA1, STON1, PGM5, HAND2, SVIL, MSRB3, TNS1, LMO3, PPP1R12B, PDZRN4, FBXO32, MYLK, SYNM, ATP2B4, ANK2, CACNA1C, ATP1A2, MYOCD, MAB21L2, RBPMS, LMOD1, PDZRN3,
ANGPTL1, SCN7A, CNR1, PLN, IRAG1, DIXDC1, DMD, ADCY5, PALLD, CSRP1, RERG, CHRDL1, JPH2, ZEB1, FERMT2, HSPB8, PRUNE2, CASQ2, BNC2, ACTA2, FILIP1, SETBP1, PTGIS, AGTR1, KIAA0408,
TGFBR3, SYNPO2, AMOTL1, KANK2, ACTG2, SLMAP, TACR2, KLF9, NIBAN1, PEG3, PTGER3, PRICKLE2, CACNA2D1, SPARCL1, ASB5, AKT3, ZBTB16, HLF, METTL24, GUCY1A1, CFL2, MGP, GUCY1B1, DDR2, ZCCHC24,
CNN1, RAB9B, LDB3, AC013461.1, SMTN, STARD13, PTCHD1, GASK1A, DIP2C, RASL12, EPHA7, SLIT2, ITGA7, HDAC4, TMEM35A, CAB39L, PDLIM3, TAGLN, PRKG1, RAB23, LRIG1, PPP1R12A, FHL1, LPP, DPYSL3,
HSPB7, MICU3, NPTX1, DSTN, SLC8A1, FOXP2, PDE5A, PRELP, NT5DC3, JCAD, OLFML2A, MYOM1, LRCH2, COL21A1, DES, ITGA1, PBX1, PBX3, SMYD1, CPED1, REEP1, ITPR1, CPXM2, ARHGAP6, THBS4,
ARHGAP10, PRDM6, ITIH5, MYL9, MTURN, BOC, CACNA1H, KCNH2, FAT4, NECAB1, TMEM200B, CDH19, SORBS2, EPM2A, POPDC2, ASPN, PGR, AOC3, TBC1D1, ARHGEF26, RSPO2, SPEG, TPM1, RNF180, COL24A1,
DPP6, NRXN3, EPHA6, MYH11, MEIS2, GPRASP1, NEXN, TACC1, FYCO1, SH3BGR, CSPG4, FLNC, SPART, MPDZ, ZNF248, MORN5, SAMD4A, ACACB, PARVA, ADAM33, ANTXR2, DPT, KCNN3, TSPAN2, CCBE1,
SHISAL1, TNC, ITGA9, MXRA7, MRGPRF, CLIP4, LSAMP, ILK, ADH1B, LONRF2, RASSF8, NEXMIF, PIK3R1, CRTAP, STARD9, NCAM2, ABCA1, KLHDC8B, GNAO1, TENT5B, NFATC4, LRFN5, PTPRM, WWTR1, GPR17,
HCFC2, PKD2, SH3BGRL, LIFR, JAZF1, ADCYAP1R1, CAMK2G, TNXB, TSPYL5, BTC, TPM2, ZNF853, PLCL1, SOBP, NBEA, MITF, HMCN2, POPDC1, TCEAL2, LIMS2, RYR2, HIPK3, ZBTB47, PCP4, ZNF25,
CTNNA3, PDK4, PNCK, RIMKLB, ARHGEF17, TMTC2, TMOD1, CLMP, PARD3B, DNM1P47, IP6K3, CACNB2, ITPKB, JAM3, MEF2A, GYG1, PDE3B, BCHE, TLN1, PLEKHH2, DNAJB5, FAXC, KATNAL1, RNF217, PLPP7,
FLNA, KCNA5, MTCL1, TRBV26OR9-2, GAS1, FXYD6, FBXL22, CILP, ULK2, ASB2, FBXO30, ADARB1, DMPK, PLIN4, NRP2, SEMA3C, PCMTD1, CCDC69, PCDHB15, MAPK4, GALNT17, WDR86, VCL, SSPN, RYR3,
AC005588.2, NAV2, PIRT, BAG2, SSC5D, AC004076.9, ZNF354C, FNDC1, PCDH7, MASP1, NXPH3, TES, NDN, ROR2, GPX3, LAMA2, SGCE, DPY19L2, SLC24A3, CHRM2, AC002366.3, BEX4, DEMA1, DYNC2H1, PTBP2
